Organism: Mus musculus
Source: miEAA, GO Annotations indirect mature

microRNAs (32):
- mmu-let-7b-5p
- mmu-miR-105
- mmu-miR-124-3p
- mmu-miR-149-5p
- mmu-miR-153-3p
- mmu-miR-15a-5p
- mmu-miR-181a-5p
- mmu-miR-1894-3p
- mmu-miR-1942
- mmu-miR-1971
- mmu-miR-1981-5p
- mmu-miR-19b-3p
- mmu-miR-223-3p
- mmu-miR-26a-5p
- mmu-miR-297a-5p
- mmu-miR-301b-3p
- mmu-miR-362-5p
- mmu-miR-466b-5p
- mmu-miR-466c-5p
- mmu-miR-466d-5p
- mmu-miR-466h-5p
- mmu-miR-466i-5p
- mmu-miR-466j
- mmu-miR-466k
- mmu-miR-466l-5p
- mmu-miR-466m-5p
- mmu-miR-466n-5p
- mmu-miR-466o-5p
- mmu-miR-669m-5p
- mmu-miR-758-3p
- mmu-miR-764-5p
- mmu-miR-9-5p

microRNA set: regulation of pH (GO:0006885)
